microRNA set: BZRAP1-AS1
Species: Homo sapiens
Database: miEAA, NPInter precursor

microRNAs (2):
hsa-mir-122, hsa-mir-448
